microRNA set: Man1c1
Species: Mus musculus
Database: miEAA, miRTarBase mature

microRNAs (5):
mmu-miR-1188-5p, mmu-miR-466d-5p, mmu-miR-466i-5p, mmu-miR-466k, mmu-miR-466l-5p
